Organism: Rattus norvegicus
Source: miEAA, miRWalk GO mature

microRNAs (11):
rno-miR-208a-3p, rno-miR-30e-5p, rno-miR-15a-5p, rno-miR-16-5p, rno-miR-290, rno-miR-322-5p, rno-miR-30a-5p, rno-miR-292-5p, rno-miR-30b-5p, rno-miR-30c-5p, rno-miR-30d-5p

microRNA set: GO0010243 response to organic nitrogen
